Organism: Pseudomonas aeruginosa PAO1
Source: Gene Ontology annotations
Aspect: molecular function
Evidence codes: IBA biological aspect of ancestor; IEA electronic annotation

Genes annotated directly (1):
- groES (co-chaperonin GroES): enables, IEA

Genes annotated directly: enables, IBA (12):
- clpV1 (secretion protein ClpV1)
- cupA2
- cupA5
- cupB2
- cupB4
- cupC2
- dnaK
- hscA
- hslO
- PA0499
- PA4651
- tig (trigger factor)

Further genes annotated to more specific terms (4):
groEL, clpX, PA1068, htpG

GO term: protein folding chaperone
Binding to a protein or a protein-containing complex to assist the protein folding process.
Identifier: GO:0044183
Synonyms: protein binding involved in protein folding
Parent terms: is a molecular_function
Child terms with annotated genes: ATP-dependent protein folding chaperone (4)
